Compounds and their targets, DGIdb
Organism: Homo sapiens

AVE-9633: CD33 (binder; ChEMBL)
GEMTUZUMAB: CD33 (binder; ChEMBL)
M195: CD33 (other/unknown; ChEMBL)
BOVINE PITUITARY EXTRACT: CD34 (NCI)
CART-34 cells: CD34 (TTD)
CAR-T cells targeting CD34: CD34 (TTD)
AUTOLOGOUS BONE MARROW-DERIVED CD34/CXCR4-POSITIVE STEM CELLS AMR-001: CD34 (TTD)
PEPTIDE 5A: CD36 (inhibitor; GuideToPharmacology)
NARATUXIMAB EMTANSINE: CD37 (antibody, binder; ChEMBL, GuideToPharmacology, TTD)
OTLERTUZUMAB: CD37 (antibody, binder; ChEMBL, GuideToPharmacology, TTD, TdgClinicalTrial)
LILOTOMAB: CD37 (antibody; GuideToPharmacology)
BI-836826: CD37 (inhibitor; ChEMBL, TTD)
CART-38 cells: CD38 (TTD)
CD38 CAR-T Cell: CD38 (TTD)
CD38 CAR T cells: CD38 (TTD)
CAR-T cells targeting CD38: CD38 (TTD)
CD38-specific gene-engineered T cells: CD38 (TTD)
ANTI-CD38 CAR T CELLS PREPARATION: CD38 (TTD)
MEZAGITAMAB: CD38 (antibody, binder; ChEMBL, GuideToPharmacology)
ISATUXIMAB: CD38 (antibody, inhibitor; ChEMBL, GuideToPharmacology, PharmGKB, TTD, TdgClinicalTrial)
HUMAX-IL15: CD38 (inhibitor; ChEMBL)
FELZARTAMAB: CD38 (inhibitor; ChEMBL, TTD)
MK-0159: CD38 (inhibitor; GuideToPharmacology)
OTELIXIZUMAB: CD3D (TdgClinicalTrial); CD3E (antibody, binder; ChEMBL, GuideToPharmacology, TdgClinicalTrial); CD3G (TdgClinicalTrial)
ANTI-CD3 MONOCLONAL ANTIBODY: CD3D (TdgClinicalTrial); CD3G (TdgClinicalTrial); CD3E (TdgClinicalTrial)
AX-024: CD3E (GuideToPharmacology); NCK1 (TTD)
MT-110: CD3E (TTD); CD3G (TTD); EPCAM (TTD)
TEPLIZUMAB: CD3E (antibody, other/unknown; ChEMBL, GuideToPharmacology, TdgClinicalTrial); CD3G (TTD)
TARLATAMAB: CD3E (antibody; GuideToPharmacology)
ZWB67: CD3E (antibody; GuideToPharmacology); CLDN18 (antibody; GuideToPharmacology)
HOKT3: CD3E (inhibitor; ChEMBL)
MEDI-565: CD3E (modulator; ChEMBL); CD3G (TTD); CEACAM5 (modulator; ChEMBL)
ANTI-GPA33/CD3 MONOCLONAL ANTIBODY MGD007: CD3G (TTD); GPA33 (TTD)
FORALUMAB: CD3G (inhibitor; ChEMBL, TdgClinicalTrial); CD3D (inhibitor; ChEMBL, TdgClinicalTrial); CD3E (inhibitor; ChEMBL, TdgClinicalTrial)
Fluoropeptide vaccine: CD4 (TTD); CD8A (TTD)
LIPO-4: CD4 (TTD); CD8A (TTD)
Protein vaccines: CD4 (TTD); CD8A (TTD)
TRX1: CD4 (TdgClinicalTrial)
TREGALIZUMAB: CD4 (agonist, antibody; ChEMBL, GuideToPharmacology, TTD, TdgClinicalTrial)
IBALIZUMAB: CD4 (antibody, inhibitor; ChEMBL, GuideToPharmacology, TTD)
